Organism: Caenorhabditis elegans
Source: Alliance of Genome Resources disease annotations
Evidence codes: IEA electronic annotation

Associated genes (3):
- let-2: implicated via orthology, IEA based on Col4a1 (Dme)
- dyn-1 (Dynamin): implicated via orthology, IEA based on shi (Dme)
- lem-2 (LEM protein 2): implicated via orthology, IEA based on LEMD3 (Hsa)

Further genes annotated to more specific terms (97):
acn-1 adt-1 anoh-1 arx-4 ast-1 bmy-1 C18E9.7 C32B5.7 cav-1 cav-2 chil-11 chil-13 chil-15 chil-17 chil-18 chil-2 chil-23 chil-24 chil-8 cht-1 cnp-2 cpd-2 crh-2 cua-1 cyn-5
cyn-6 daf-1 egl-21 emb-9 erd-2.1 erd-2.2 F25D1.3 F56A8.9 F59F5.3 fkb-3 fkb-4 fkb-5 fkb-7 fln-1 gpx-3 gpx-4 gpx-5 gst-10 gst-23 haf-7 haf-8 hmg-1.2 hrpl-1 K03B8.6 let-268
let-805 lin-12 M04D5.1 mua-3 nas-39 nex-2 nmy-1 nmy-2 ost-1 pdi-1 pdi-2 pik-1 ptpn-22 rnp-7 sec-24.1 sma-4 sma-6 smf-1 smf-2 smf-3 snr-2 snrp-3 sptf-1 sqv-2 sqv-3
srp-2 srp-6 srp-7 srp-8 sta-1 suco-1 T18D3.9 tent-5 top-2 tric-1B.1 tric-1B.2 ver-1 ver-3 ver-4 wrn-1 Y46B2A.3 Y56A3A.2 Y73F8A.26 zig-10 zipt-13 zmp-5 zmp-6

Disease: collagen disease
A connective tissue disease that characterized by connective tissue disease that has material basis in inheritable defects in collagen.
Identifier: DOID:854
Synonyms: collagen diseases; collagen disorder
Parent terms: is a connective tissue disease
Child terms with annotated genes: Alport syndrome (7); osteogenesis imperfecta (30); Ehlers-Danlos syndrome (12); mixed connective tissue disease (4); scleroderma (52); epidermolysis bullosa dystrophica (1); polymyalgia rheumatica (2); Keloid (1)
